microRNA set: SLC2A14
Species: Homo sapiens
Database: miEAA, miRTarBase mature

microRNAs (28):
- hsa-miR-1182
- hsa-miR-143-3p
- hsa-miR-29a-3p
- hsa-miR-29b-3p
- hsa-miR-29c-3p
- hsa-miR-3153
- hsa-miR-3154
- hsa-miR-335-5p
- hsa-miR-34a-5p
- hsa-miR-4251
- hsa-miR-4329
- hsa-miR-4499
- hsa-miR-4708-5p
- hsa-miR-4770
- hsa-miR-498-5p
- hsa-miR-511-3p
- hsa-miR-5584-5p
- hsa-miR-5681a
- hsa-miR-576-3p
- hsa-miR-6088
- hsa-miR-6733-5p
- hsa-miR-6739-5p
- hsa-miR-6760-5p
- hsa-miR-6761-5p
- hsa-miR-6857-3p
- hsa-miR-7515
- hsa-miR-873-3p
- hsa-miR-98-5p
